GO term: semi-lunar valve development
Species: Gallus gallus
Database: Gene Ontology annotations
Description: The process whose specific outcome is the progression of a semi-lunar valve over time, from its formation to the mature structure.
Identifier: GO:1905314
Synonyms: semilunar valve development; semilunar valves development
Parent terms: is a heart valve development
Child terms with annotated genes: aortic valve development (20); pulmonary valve development (16)
Aspect: biological process
Evidence codes: IEA electronic annotation

Genes annotated directly (1):
- BMPR2 (bone morphogenetic protein receptor type 2): involved in, IEA

Further genes annotated to more specific terms (25):
ADAMTS19, ADAMTS5, BMP4, DLL4, ELN, GATA3, GATA4, GATA5, GJA5, HEYL, JAG1, NOS3, NOTCH1, NOTCH2, RB1, RBPJ, SLIT2, SLIT3, SMAD6, SOX9, STRA6, TBX20, TGFB2, TIE1, TWIST1
